# endothelial cell

Organism: Homo sapiens
Source: Harmonizome dataset TISSUES Text-mining Tissue Protein Expression Evidence Scores
Set type: tissue
Association: protein-tissue associations from automated text-mining of biomedical literature
Measurement: association by text-mining

The main type of cell found in the inside lining of blood vessels, lymph vessels, and the heart. (BRENDA Tissue and Enzyme Source Ontology, BTO_0001176)

Genes (1648):
ICAM1, NOS3, VCAM1, SELE, VEGFA, VWF, HBA1, HBA2, CDH5, KDR, FGF2, THBD, SELP, TNF, FLT1, FN1, F8, F3, AKT1, KNG1, EDN1, CD34, PLG, ANGPT1, ESAM,
ATR, PLAT, IL1B, ANGPT2, ALB, CCL2, CAV1, SERPINE1, VEGFC, TGFB1, CXCL8, SELL, COL18A1, MMP2, OLR1, FGF1, ACE, CLDN5, ITGA4, SOD2, MCAM, MMP9, SEBOX, THBS1, OCLN,
TIE1, LYVE1, IL6, CASP3, CD44, DECR1, ITGAM, HIF1A, SERPINC1, TJP1, PLAU, SRC, RAC1, NRP1, RAC3, TFPI, FLT4, PGF, ENG, PROX1, PROM1, MBTPS1, IL1A, PDGFB, PROCR,
CXCL12, HMOX1, DLL4, CAT, PTGS2, F2R, SCARB1, CD36, APOE, ITGAL, JUN, ANXA5, SCARB2, NPR1, CADM1, GUCY2C, PDPN, EFNB2, CD68, EDNRA, SELPLG, INS, ICAM2, KLF2, ACVRL1,
ADAMTS13, CD4, NFKBIA, ADM, NOTCH1, MPO, NOX4, TIMP1, TLR4, PF4, CRP, GJA4, PTGIR, CD40LG, EPHB4, PXN, ECE1, PCNA, MMP1, STAT3, MAEA, TIMP2, ANG, ITGB2, ETS1,
TYMP, GJA1, S1PR1, CDC42, GLB1, ESM1, FGFR1, ANXA2, CSF2, CCN2, PPARG, CD40, TP53, MAPK3, PLA2G1B, LDLR, VCL, MADCAM1, PROS1, DNTT, F2, MTOR, MMP14, CXCL10, NOS2,
HGF, SDC2, LPL, IGF1, CD55, C5AR1, BAX, NPPA, VEGFB, CXCR2, TNFRSF1A, MYLK, TAC1, ITGA2B, PDGFRB, AGER, FTH1, MET, F11R, MAPK14, SLC2A1, ALPL, ALPG, ALPP, APOH,
ITGB3, HPSE, FTL, F7, VASH1, DNAH8, AOC3, PTPN11, ESR1, CLEC4M, CALM1, CALM3, CALM2, PCLAF, CX3CL1, AQP1, GJA5, SIRT1, EGFL7, HSP90AA1, ROBO4, EDN3, MAPK8, NPPC, HMGB1,
BMPR2, JAG1, NT5E, EGR1, NOTCH4, PTGS1, ELANE, NES, LIPG, CASP8, PDGFC, STAB1, PPARA, CXCL1, THY1, NRP2, GDF2, PTGIS, CYBA, JAM3, HSPD1, LPA, ST8SIA2, COX5A, CTTN,
EPHA2, VASP, CTNND1, TSPO, ITGAV, CCN1, TXN, GPX1, HLA-B, PRTN3, JAK2, CD59, F12, GCH1, EGFR, CX3CR1, HEY1, CCL3, GFAP, GATA2, ABCB1, MMP3, TF, SMAD2, CXCR3,
APLNR, SERPINF2, HSPA4, GAPDH, PARP1, FASLG, CD58, CCL21, CD46, SCARF1, CCL5, TLR2, BEND3, EFNA1, ID1, EPOR, EDNRB, ANGPTL4, NOS1, CCL13, TRPC1, RELA, CXCR1, P2RY2, TNC,
GPIHBP1, KLKB1, TAP1, ICAM3, CCM2, SPHK1, GPX4, PTPN12, TRPV4, TJP2, SDC4, AKR1B1, FOXO1, MRC1, SDC1, ITGA5, THBS2, CLDN7, HBEGF, GPX5, CDH2, PTPRD, TGFBR1, TNFRSF1B, SPP1,
F10, BMP4, SOX18, CXCL5, APOA1, TRPC4, PCDH8, TGFB2, CLDN1, CXCL9, MSN, BCL2L1, ACTB, VEGFD, STAT1, ITGB1, NID1, TIMP3, PDGFA, IL4, SMPD1, HMGCR, ACTG1, MMP7, AMOT,
HEY2, COL4A3, KRIT1, EDN2, CLEC1B, DNM1, IL10, ANTXR1, CAV2, CLEC4G, PSMC6, NFE2L2, CCND1, ITGB4, PPBP, C1QBP, DNM2, SERPINB1, APOB, PLXND1, CDKN1A, S1PR3, TAL1, FOXC2, F5,
DCN, AZU1, SPARC, CALCRL, IFNA1, LOX, PTN, IL2, DDAH1, PROK1, TBXAS1, CD209, CCR2, PIGF, ETV2, SOD3, BSG, CDH1, CASP9, PROC, LEP, LGALS3, AGTR1, CXCL16, NOX1,
CYP2J2, UTS2, CDH13, CXCR4, PTEN, TAT, CALCA, CTSG, EIF2AK3, STAB2, PTGES, PTPN3, CD47, BIRC5, F2RL1, PTAFR, ADAMTS1, STX2, ANPEP, FOS, CCR5, MMRN1, RNASEH2A, METAP2, ITGA2,
CD63, SEMA3A, LAMB2, MME, ZHX2, DPP4, NGF, RTN4R, FUT4, TFRC, IGFBP7, LGALS7, ILK, EDA, IL33, RAC2, ROCK1, HECA, CNMD, HRG, DDAH2, RAMP2, HRAS, S100A9, ADAM17,
FGFR2, CXCL11, FUT7, XDH, F9, ABCA1, MIF, ACKR1, IL32, FCGRT, PDCD10, P4HB, BMP2, CR1, REL, MYD88, INSR, TRPC3, CTSS, PAK1, LGALS1, TGFBR2, ABCG2, ANXA1, STX1A,
MAPK7, TAGLN, JUP, REN, UNC5B, ADAM15, SERPIND1, COL8A2, TYRO3, EPO, ROCK2, RETN, CTNNB1, ESR2, PDE5A, EPAS1, BCL2, HLA-C, CREB1, CD9, RUNX1, RPS6KB1, TGFB3, IGFBP3, PRCP,
CD79A, PPIG, RAPGEF3, ROBO1, CPB2, MDK, DES, PLA2G4A, BMPER, TNFSF15, ITGB8, ARHGAP35, TMSB4X, MAPK11, AMOTL1, CEACAM1, GLA, CARD17P, TEAD4, IKBKB, FZD4, MMP13, PTPRJ, CD248, NAMPT,
NR1I2, SEMA3E, EMCN, GBP1, CSN3, MYLK3, NOTCH3, EZR, BGN, CTSB, LTA, ADA, HLA-E, TLR3, PLXNB1, FYN, CMA1, TNFRSF11B, TFPI2, IDO1, AQP4, ABCG1, OSM, SEMA4D, NR2F2,
PTPA, PDE9A, TERT, CALR, TXNIP, RHOJ, KRT1, TNFSF10, KLK1, PDGFRA, ALCAM, CD86, CD151, ERBB2, JAM2, ZNF580, CXCL6, CCR1, BMX, NFAT5, SP1, KAT5, ROCK1P1, PTK2, ADAM10,
PTPRB, PRDX5, THPO, HDAC9, MAP3K5, ADCY2, GIPC1, IFNB1, PRF1, IL3, VCAN, ITGA6, PNP, CCR3, NPS, ATIC, NR3C1, CSK, KLF4, NUCLEOLIN, GAS6, CXCL2, BDKRB1, ITGB7, PTGDS,
SERPINE2, ANGPT4, DUOX2, GJC1, IGHV3-30, SLC25A16, RDX, NTN1, GOT2, CD93, BEND5, KITLG, HOXD3, IRF1, CXCL3, MAP2K1, SYK, COL8A1, PPP1R12A, S100A8, MMP12, ITGB6, GSTA4, BDKRB2, DUOX1,
KCNN4, IRS1, ALOX5, NPY, ACP3, GRB2, CCR7, BIRC2, TIAM1, TNFRSF12A, STK11, IGF1R, PRKD1, ADGRA2, ASS1, TBXA2R, CD80, FGL2, WT1, CDK4, BDNF, COL4A2, CALD1, NPHS1, EPHX2,
CTSD, ECE2, GPC1, SMAD5, CDK2, FLT3, GLYCAM1, ICAM4, NFKBIB, CYP1A1, ATP5PF, APLN, MARVELD2, CD163, ITGB1BP1, FLNA, S1PR2, ANGPTL1, PKN1, CTSA, CAV3, NR3C2, RBPJ, SMPD2, NCAM1,
S100A4, GPR4, RET, TBX1, GP1BA, FES, GIT1, MYH11, RARRES2, GSTA1, CA4, AHR, GSTA2, LTF, FURIN, IL1RN, GSTA3, CDKN1B, RARA, SEMA3F, CLEC14A, TACR1, NTN4, MMP10, HLA-G,
PTPRC, SMAD3, MX1, ADGRG6, HAS1, CYP20A1, CHGA, ITGA1, HLA-A, CDKN2A, TRPC6, NOTCH2NLA, S100A10, PI3, RGS5, JAK1, NOX5, GOT1, NOTCH2, MIR17, EPHB2, CCL17, BECN1, MAPK1, EMILIN1,
FUT2, LYZ, METAP1, FGF4, PTK2B, PLXDC1, AXL, ERVW-1, CCL20, VASH2, IL1R1, FUT3, MICA, CCL7, NDP, MNX1, LMO2, IL17A, TPM1, ARHGEF12, FOXP2, LEPR, AQP5, PF4V1, S100A13,
GPR55, FBLN5, DLL1, MAP2K3, SHH, AOC2, EEA1, CYSLTR2, MKI67, ACE2, CD99L2, SST, IFNG, CUL5, MGAM, MFGE8, PLVAP, NOG, BMP10, WNT2, AR, NPR3, GZMB, AMOTL2, RAMP3,
IL18, CCL4, ANGPTL2, MIR21, SPHK2, PDE4A, ENO2, NOSIP, ISL1, RRM1, H3-3B, H3-3A, VHL, NGFR, MLEC, FUT6, MMP25, IRF3, GCLC, PODXL, ARF3, ELN, NOSTRIN, LAMP1, ERAP1,
CD69, SOX17, CBS, AAMP, FABP4, GSR, ATF2, CYP2C9, FGF7, ABO, OR10A4, CEACAM8, GATA4, GLRX, MARK3, FRS2, ENTPD1, SMAD4, MEOX2, BCL2L11, LY96, CFH, H3-7, KRT18, CLIC4,
SOCS3, ATF3, ITGA3, B2M, ZYX, ACKR5, BIRC3, FBN1, HOXA9, RASA1, SERPINA4, AQP3, P2RX1, SHB, MBP, PLCG1, MIR221, SPRY1, RAPGEF1, PON1, VAV2, CCL11, HSP90B1, FGD5, C3,
MMP8, XIAP, TRAF6, VEZF1, CRK, CLDN3, PPIA, EFNB1, GHRL, PPARD, RBMS1, CAMKK2, AIFM1, MIR210, PIK3CG, VSX1, CD38, MARCKS, BGLAP, CXCL13, ATF4, EPC2, ATF6, FPR2, TIMP4,
IFI16, MIR222, HDGF, GJB6, BCAM, HDAC3, TRPV1, CXCR6, PTGER4, UCP2, RUNX2, RHOB, HRH1, DSP, MEF2C, TAF8, TEK, VCP, GSK3B, NPPB, FCGR1A, PLA2G6, LRPAP1, CA2, SERPINA12,
CSF1R, HLA-DRB1, AGT, CGN, ERN1, IQGAP1, SPNS2, AKAP12, RPSA, CP, PFN1, RAP2B, PKD1, RAB1B, ID3, STC1, NANOG, IRAK1, SAR1A, ARHGEF15, IL13, DICER1, PLAUR, SMAD7, CMKLR1,
HSF1, ENO1, PTPN1, RBFOX3, MYOCD, SERPINF1, ABCC3, PIK3R2, CIITA, PGR, STAT6, CD276, GPER1, CAST, EPHA1, CPM, SRF, SERPINA5, MAMDC4, POMC, STIM1, P2RX4, PINX1, ADK, NFKBIE,
PSMA7, IL15, MARVELD3, RASIP1, PTH, NUS1, CRYZ, ARHGEF1, CYBB, HP, CABIN1, CCL19, RIGI, RFC2, PLPP3, CBL, SERPINB2, PCDH12, LAP3, CCN3, TLR1, XBP1, VLDLR, KRT15, ADGRB1,
HPX, CCBE1, IGF2, CNN1, HPR, ABCC4, PKD1P6, SPTA1, ENPEP, CSF1, FST, CYP2C8, CHST2, MAPK9, CCR4, CIB1, L1CAM, MGAT5, RNASE1, TLR9, ARF6, HDAC5, WASL, FCGR2A, ABCC1,
LAMP2, HSPA1A, PROK2, ATP6AP2, LTB4R, LAMA4, TRPC5, PTHLH, TK1, IL2RA, FOLH1, ADAM8, SLC16A7, SRY, APOC3, EPHA7, CCL4L2, RICTOR, ADM2, HMOX2, NSF, G6PD, CCN5, CCL4L1, TNFAIP3,
NDST1, HDAC7, TSR2, COL4A1, CFHR1, SELENOS, DDIT3, CD33, CHST1, CNR1, MDM2, APCS, MAPKAPK2, CD19, MYOF, PTS, SAA1, SNX17, IL19, SLCO2A1, KRAS, CD109, MB, RAP1A, GATA6,
BMPR1A, AIF1, SRGN, CRIM1, UST, SSTR3, HABP2, AVP, ELAVL1, MESP1, CHRNA4, RCAN1, MCM8, ADORA2A, HOXD9, ARRB1, FLNB, CYP1B1, HSPA12B, TUBA1A, MMP19, TNFSF4, CCL8, WARS1, VDR,
ERBB4, FGF5, ATL3, CAVIN1, LGALS9, EPB41, COL1A2, SCG2, GSN, ITGA9, M6PR, SMTN, PNMA2, NFATC3, MGP, MIR146A, CASP2, GCG, TNNT2, RLN2, CTSV, PTX3, C3AR1, CCR6, PARD6A,
NQO1, ST3GAL3, SPN, LIMK1, GAB1, EPHB3, TES, FUT5, ENTPD5, CHST4, GCHFR, MYEF2, MUC1, PLEK, OGT, PDE2A, TJP3, CCN6, PRKG1, GCLM, ANK1, AKT2, EGLN2, SCUBE1, DNASE1,
C1S, GLO1, DPT, FOXP3, CSN1S1, S100B, CFP, DUSP4, CREG1, EPHA4, NECTIN1, CPB1, SEMA3C, HS3ST1, TGM2, LBP, ITGB5, CCL27, CTSL, LAMA5, MAP2, COG2, DAB2IP, ENPP2, CFHR3,
SLC16A4, SIRT2, PLA2G2A, S100A12, NKX2-5, ARHGEF2, PRDX1, LARS1, FERMT3, KEAP1, CTLA4, ALK, SOX2, DLK1, RIPK1, PRL, NINJ1, DUSP1, EFNA2, HDAC1, CCN4, TXN2, GP9, PLA2G7, PLA2G10,
JAG2, TXNRD1, VAV1, VIL1, HNF4A, HSH2D, BPI, NF1, VIP, DAG1, H2AX, BET1, TSPAN12, GAN, RTN4, ORAI1, FGFBP1, GLP1R, FKBP1A, EPHA3, SLC16A3, EFEMP1, HAS2, TRPM4, LMNA,
RRAS, SYP, CD24, MIR27B, KLF10, PTCH1, CD83, KL, MGAT3, NFATC1, CLEC1A, FOXO4, PDXK, YME1L1, MFAP5, ADIPOR1, GLUL, ISG20, UTS2R, TFAM, LUM, RDH11, ADRB2, MMRN2, TGFBI,
FBLL1, LTC4S, RGCC, EVC, PAK4, MIR223, TMEM74, TNFRSF25, FSCN3, AAAS, KRT8, APOA2, CD81, RIPK4, ISM1, CXADR, SLC29A2, PDGFD, MTHFR, PVR, IL17RC, GNAQ, FOXC1, FUT1, AKR1C3,
SH2B3, TRAF3, TIRAP, IL33R, PIGA, HOXD10, FOXF1, SFRP1, FSCN2, RAB27A, FSCN1, WNT1, PLXNA1, HDC, EPX, TRPM7, SLC29A1, ICMT, SLC7A2, PIGC, IGFBP1, ADGRL4, AGGF1, THBS4, RMDN3,
SDHAF2, HOXA5, LGALS8, ABCC5, CCL22, B3GAT1, EGFL6, AFP, MAP2K4, ENTPD2, NRAS, TNFSF14, DHFR, IRF6, IFITM2, RAP1B, TRAF2, BMP7, MYH9, FILIP1L, SLC38A1, ASL, CSF3, TBX18, MELTF,
BMI1, MECOM, CD300LG, CAMP, HSD17B1P1, SIRPA, POR, RAMP1, GOLPH3, PYM1, RALA, IL7, S100A1, ANXA2R, TSR1, EDF1, FOXO3, PLGLB1, DKK1, P2RX7, MIR217, B3GALNT1, PLEC, BCAR1, CYP2B6,
CTSC, PROKR1, NOD1, CHAT, SEMA6A, DMD, TYK2, EGLN3, LCK, COMP, SAG, NBPF8, KRT19, SLC4A11, RB1, ETS2, NR4A1, RASGRP2, MPL, KLRK1, LPO, CORO1A, NME2, ADGRE5, ANXA7,
SERPING1, CCDC88A, ARAP3, TNFSF11, GUSB, GUCY1B1, DIABLO, TOP1, CLDN4, ADRB1, DUSP5, FADD, CREBBP, CCR8, ZC3H12A, IGHV3-21, JUNB, TNS1, GDF15, CFLAR, IHH, TRAF1, KLRC3, CHID1, WNT7B,
MIR19A, ST3GAL4, ID2, CCL1, CAPN2, P2RY6, CASP6, HEYL, HMGA2, NBPF10, STK35, MAP4, APP, GREM2, PRDX6, KRT14, TICAM2, EIF4EBP1, ARG1, RAB37, CCL26, GP6, SPRED1, ADCY6, NEO1,
RNASE3, ZFAT, CTH, NAB2, RPL29, HOXA1, TSPAN4, FOXM1, HSD3B1, SLC7A1, MGST2, KCNJ2, HOXB2, PTGFR, EFNA3, NLRP3, LRP2, LPAR2, AFTPH, GHSR, UCP1, UCN, SLC6A7, CRYAB, CA9,
FLRT2, FBL, FGF10, MOG, IL18R1, FGFR3, ERBB3, ZNF83, PGK1, NANP, TCF4, GGT1, SLC11A2, KCNMA1, IGFBP5, FMOD, H4C3, H4C2, H4C1, H4C6, H4C5, H4C4, H4C12, H4C11, H4C9,
H4C8, SETD5, H4C15, H4C14, HSPA5, RNH1, H4C13, H4C16, LAMA3, NRG1, SEMA4A, BAMBI, DNMT1, EML1, CCNB1, PNMA1, SERPINH1, KLF6, OXTR, SOX9, SLC16A1, CCR10, MMD, CETP, WNT5A,
CCL23, ZMPSTE24, NLRP12, ACHE, ZDHHC21, UGCG, WNT3A, RELB, ALDH1A2, NKX2-3, ADCY10, NOX3, IGHV3-66, ATP2A3, MBL2, ATL1, ARNT, SH2D2A, KCNN3, RECK, TMEM100, PTPRO, PPFIBP1, RIN2, EPHB1,
GCNT1, MYL12A, DROSHA, TMIGD2, SPR, RBP1, DNAJC1, HRH2, THSD7A, STXBP5, PPP1R16B, PNPLA2, TRIB3, BCAN, ADIPOR2, PRKN, F2RL2, CD7, DIPK1C, HEG1, DIPK1A, CRHR2, A4GALT, SERP1, S1PR5,
LIMK2, IL6R, CTRL, HES4, DIPK1B, GDNF, MST1, SSTR4, LYN, KRT3, PRNP, ATM, MIR31, SGPP2, RPS6, CD22, SLC2A2, CD177, SMARCA2, LCN2, TNNI3, BMP6, ACTA2, MPIG6B, LRP5,
ANXA6, LIMS1, IL17F, KNDC1, BEND2, EFNA4, CASP7, LCAT, NECTIN2, FCGR2B, CLN5, CAMK2G, CASR, CHST3, IFITM1, GLG1, GRN, CYFIP2, GADD45A, NHERF2, SIRT6, STX4, ECM1, MRPS7, CLEC11A,
LDHA, ANTXR2, RACK1, IL5, ANXA4, ITGAX, ITLN1, GRP, LTBR, PRKD2, BANF1, FAP, MAP1LC3A, EHD3, CCL15, ELP1, APOL4, MIB1, NDRG1, ISG15, VIM, AQP8, TRAF4, ADORA2B, PLA2G5,
SLC7A5, IGFBP2, MAPT, FERMT2, RAB4A, KRT7, PRDX2, PTPRM, E2F1, ALOX12, CFB, ITSN1, ABL2, JAK3, SLC39A8, E2F2, ADAM12, CPA6, TPH1, LXN, SFTPC, PDPK1, RHOA, BHLHE22, FGD1,
SERPINA10, IKBIP, AFDN, CNGA2, ANKRD1, NR4A3, COXFA4L3, CGNL1, PPP1R16A, ABCC6, PRKCA, PDIA3, TG, AHCY, BCKDHA, HHEX, PLTP, HADHB, SLC43A2, EGFL8, HAND1, PLXDC2, ABCA6, IMP3, ABCA10,
TMEM207, ENKUR, CLDN12, ABCA8, TOX2, RTKN, SECTM1, SLC15A3, TXNDC17, B3GALT4, SLC15A4, ABCA5, DYRK3, NSL1, ABCA2, TVP23B, PLB1, RCN1, EOLA2, TNFRSF6B, ARL5B, FGF16, PKIA
